Cd2+
Homo sapiens, Harmonizome dataset Guide to Pharmacology Chemical Ligands of Receptors

Link: http://www.guidetopharmacology.org/GRAC/LigandDisplayForward?ligandId=2440
Set type: ligand (chemical)
Association: receptor-ligand (chemical) associations by expert curation
Measurement: association by literature curation

Genes (17):
CATSPER1, NALCN, CLCN1, ASIC2, TRPA1, TRPC6, CACNA1E, TRPV6, CLCN2, HVCN1, CACNA1S, CLCN4, CATSPER2, CATSPER3, CATSPER4, PKD2, SCN9A
